COMA complex
Homo sapiens, Enrichr library Jensen COMPARTMENTS

Set type: proteins located in a subcellular compartment
Resource: http://compartments.jensenlab.org/

Genes (112):
PRL TCF12 ACE ACADS CHST8 KANTR CENPH HMGCS2 AFP MB ACADVL MYCBP2 STON1-GTF2A1L OTC EIF2B4 SMG9 SERPINA1 NDUFS7 SLC16A1 MMP8 TEAD2 ABCD4 SMUG1 ACAA1 CACNA1A
CYGB ACAA2 INS IFITM2 SLC7A7 ALB CENPO SELENON SLC25A15 SLC25A20 LHX3 LHX4 AVP DHDDS XK SCO1 F2 PRAC1 SLC1A2 ACADM SURF1 F3 SLC25A13 PROP1 AKT1S1
ENO2 SLC16A7 PALS1 DBI MPI MALAT1 STON1 MAPKAPK3 ADGRE1 PTF1A LRPAP1 HESX1 MIS12 MBD1 S100B ASS1 GCK SCO2 FBL ADAMTS13 MMADHC DSN1 ETFDH LIAS COX10
GCG CA14 NAXE TSPO HSD17B10 HMGCL EIF2B5 KEL WASF1 SCOC PIK3C2A POU1F1 NUF2 SLC7A8 APOE CRYAA SUB1 ATP1A2 SNRNP40 NAGLU LMTK1 ESX1 PMM2 MED12 CSF2RB
MMACHC LMBRD1 MLC1 SLC22A5 CD40LG GCSH LYRM7 EIF2B1 LXN HBA2 POMC HYLS1
